# LINC02012

Organism: Homo sapiens
Source: Enrichr library lncHUB lncRNA Co-Expression
Set type: genes whose expression correlates most with the named gene across public RNA-seq samples
Resource: https://amp.pharm.mssm.edu/lnchub/

Genes (100):
- GLYCTK (glycerate kinase)
- JMJD7 (jumonji domain containing 7)
- F12 (coagulation factor XII)
- NAPRT (nicotinate phosphoribosyltransferase)
- UQCRC1 (ubiquinol-cytochrome c reductase core protein 1)
- FUOM (fucose mutarotase)
- CFAP92 (cilia and flagella associated protein 92 (putative))
- ESRRA (estrogen related receptor alpha)
- SDF2L1 (stromal cell derived factor 2 like 1)
- TEN1-CDK3 (TEN1-CDK3 readthrough (NMD candidate))
- TMEM161A (transmembrane protein 161A)
- GALK1 (galactokinase 1)
- ITIH1 (inter-alpha-trypsin inhibitor heavy chain 1)
- TACO1 (translational activator of cytochrome c oxidase I)
- ZNF511-PRAP1 (ZNF511-PRAP1 readthrough)
- COX5A (cytochrome c oxidase subunit 5A)
- SPOUT1 (SPOUT domain containing methyltransferase 1)
- TAF6L (TATA-box binding protein associated factor 6 like)
- OSGIN1 (oxidative stress induced growth inhibitor 1)
- PCYT2 (phosphate cytidylyltransferase 2, ethanolamine)
- ENDOG (endonuclease G)
- UQCRQ (ubiquinol-cytochrome c reductase complex III subunit VII)
- DHRS4L2 (dehydrogenase/reductase 4 like 2)
- GRK6 (G protein-coupled receptor kinase 6)
- ALG3 (ALG3 alpha-1,3- mannosyltransferase)
- HCN3 (hyperpolarization activated cyclic nucleotide gated potassium channel 3)
- MRPL12 (mitochondrial ribosomal protein L12)
- CLUH (CLUH binding protein of NUMT mRNA)
- MGMT (O-6-methylguanine-DNA methyltransferase)
- ASGR1 (asialoglycoprotein receptor 1)
- MCRIP2 (MAPK regulated corepressor interacting protein 2)
- MPND (MPN domain containing)
- PRADC1 (protease associated domain containing 1)
- PLIN5 (perilipin 5)
- GAMT (guanidinoacetate N-methyltransferase)
- DDT (D-dopachrome tautomerase)
- AGXT (alanine--glyoxylate aminotransferase)
- SELENOO (selenoprotein O)
- ETFB (electron transfer flavoprotein subunit beta)
- BDH1 (3-hydroxybutyrate dehydrogenase 1)
- NCBP2AS2 (NCBP2 antisense 2 (head to head))
- ALG1L1P (ALG1 like 1, pseudogene)
- CPTP (ceramide-1-phosphate transfer protein)
- EBP (EBP cholestenol delta-isomerase)
- APOC1 (apolipoprotein C1)
- APOC2 (apolipoprotein C2)
- APOC4-APOC2 (APOC4-APOC2 readthrough (NMD candidate))
- ZNF784 (zinc finger protein 784)
- DDTL (D-dopachrome tautomerase like)
- ATG4D (autophagy related 4D cysteine peptidase)
- NR1I3 (nuclear receptor subfamily 1 group I member 3)
- PAQR9 (progestin and adipoQ receptor family member 9)
- RPP25L (ribonuclease P/MRP subunit p25 like)
- SLC25A10 (solute carrier family 25 member 10)
- ZDHHC12 (zDHHC palmitoyltransferase 12)
- STAP2 (signal transducing adaptor family member 2)
- SLC38A3 (solute carrier family 38 member 3)
- TYSND1 (trypsin like peroxisomal matrix peptidase 1)
- PLA2G12B (phospholipase A2 group XIIB)
- SLC22A9 (solute carrier family 22 member 9)
- NPB (neuropeptide B)
- COQ3 (coenzyme Q3, methyltransferase)
- HSD17B10 (hydroxysteroid 17-beta dehydrogenase 10)
- TOMM40L (translocase of outer mitochondrial membrane 40 like)
- F7 (coagulation factor VII)
- C6orf136 (chromosome 6 open reading frame 136)
- MRPL41 (mitochondrial ribosomal protein L41)
- F2 (coagulation factor II, thrombin)
- DOLPP1 (dolichyldiphosphatase 1)
- C19orf73 (chromosome 19 open reading frame 73)
- GALT (galactose-1-phosphate uridylyltransferase)
- GOLT1A (golgi transport 1A)
- AMBP (alpha-1-microglobulin/bikunin precursor)
- ECHS1 (enoyl-CoA hydratase, short chain 1)
- PHLDB3 (pleckstrin homology like domain family B member 3)
- TPRA1 (transmembrane protein adipocyte associated 1)
- HDHD3 (haloacid dehalogenase like hydrolase domain containing 3)
- CCL15 (C-C motif chemokine ligand 15)
- MPST (mercaptopyruvate sulfurtransferase)
- THOP1 (thimet oligopeptidase 1)
- RNF126 (ring finger protein 126)
- APOA2 (apolipoprotein A2)
- LRRC45 (leucine rich repeat containing 45)
- PROC (protein C, inactivator of coagulation factors Va and VIIIa)
- SLC25A1 (solute carrier family 25 member 1)
- RPUSD2 (RNA pseudouridine synthase domain containing 2)
- TST (thiosulfate sulfurtransferase)
- MGST2 (microsomal glutathione S-transferase 2)
- EEFSEC (eukaryotic elongation factor, selenocysteine-tRNA specific)
- C8G (complement C8 gamma chain)
- LSMEM2 (leucine rich single-pass membrane protein 2)
- PTGES2 (prostaglandin E synthase 2)
- ACAD9 (acyl-CoA dehydrogenase family member 9)
- DUS1L (dihydrouridine synthase 1 like)
- FAM174C (family with sequence similarity 174 member C)
- DHRS1 (dehydrogenase/reductase 1)
- PSMG4 (proteasome assembly chaperone 4)
- TEN1 (TEN1 subunit of CST complex)
- MRPL55 (mitochondrial ribosomal protein L55)
- FH (fumarate hydratase)
